microRNA set: Morphine
Species: Homo sapiens
Database: miEAA, SM2miR mature

microRNAs (30):
hsa-miR-103a-3p hsa-miR-107 hsa-miR-125b-5p hsa-miR-128-3p hsa-miR-132-3p hsa-miR-133b hsa-miR-1469 hsa-miR-146a-5p hsa-miR-150-5p hsa-miR-155-5p hsa-miR-15b-5p hsa-miR-16-5p hsa-miR-181b-5p hsa-miR-191-5p hsa-miR-1915-3p hsa-miR-21-5p hsa-miR-221-3p hsa-miR-23a-3p hsa-miR-23b-3p hsa-miR-24-3p hsa-miR-26a-5p hsa-miR-26b-5p hsa-miR-28-5p hsa-miR-30c-5p hsa-miR-320a-3p
hsa-miR-320c hsa-miR-382-5p hsa-miR-423-5p hsa-miR-638 hsa-miR-99b-5p
